# ZNF701 (zinc finger protein 701)

Organism: Homo sapiens
Source: TransmiR v3, ChIP-seq

Level 1: binding at a predicted promoter (2):
- hsa-mir-8089
- hsa-mir-12136
